# UBE2V2

Organism: Homo sapiens
Source: miEAA, NPInter mature

microRNAs (91):
hsa-miR-105-3p, hsa-miR-1183, hsa-miR-1206, hsa-miR-1228-3p, hsa-miR-1267, hsa-miR-1284, hsa-miR-129-2-3p, hsa-miR-129-5p, hsa-miR-130a-3p, hsa-miR-138-2-3p, hsa-miR-141-3p, hsa-miR-151a-3p, hsa-miR-155-3p, hsa-miR-16-2-3p, hsa-miR-194-5p, hsa-miR-195-3p, hsa-miR-200a-5p, hsa-miR-2053, hsa-miR-208a-3p, hsa-miR-208b-3p, hsa-miR-211-5p, hsa-miR-216a-3p, hsa-miR-216b-5p, hsa-miR-218-2-3p, hsa-miR-23a-3p,
hsa-miR-23b-3p, hsa-miR-29b-1-5p, hsa-miR-29b-2-5p, hsa-miR-301a-3p, hsa-miR-301b-3p, hsa-miR-302a-3p, hsa-miR-302b-3p, hsa-miR-302c-3p, hsa-miR-302d-3p, hsa-miR-3065-3p, hsa-miR-30a-3p, hsa-miR-30b-3p, hsa-miR-30c-1-3p, hsa-miR-30d-3p, hsa-miR-30e-3p, hsa-miR-3117-3p, hsa-miR-3143, hsa-miR-3164, hsa-miR-323a-3p, hsa-miR-329-3p, hsa-miR-33a-3p, hsa-miR-33b-3p, hsa-miR-340-3p, hsa-miR-34b-3p, hsa-miR-34c-3p,
hsa-miR-361-3p, hsa-miR-362-3p, hsa-miR-3666, hsa-miR-371a-3p, hsa-miR-373-3p, hsa-miR-379-3p, hsa-miR-380-3p, hsa-miR-411-3p, hsa-miR-412-3p, hsa-miR-454-3p, hsa-miR-485-3p, hsa-miR-489-3p, hsa-miR-493-5p, hsa-miR-495-3p, hsa-miR-499a-3p, hsa-miR-501-3p, hsa-miR-513b-5p, hsa-miR-513c-5p, hsa-miR-514b-3p, hsa-miR-520d-3p, hsa-miR-524-3p, hsa-miR-548c-3p, hsa-miR-548u, hsa-miR-551b-3p, hsa-miR-563,
hsa-miR-584-5p, hsa-miR-586, hsa-miR-587, hsa-miR-591, hsa-miR-603, hsa-miR-616-3p, hsa-miR-617, hsa-miR-653-5p, hsa-miR-654-3p, hsa-miR-655-3p, hsa-miR-656-3p, hsa-miR-7-1-3p, hsa-miR-7-2-3p, hsa-miR-758-3p, hsa-miR-888-3p, hsa-miR-943
